GO term: U7 snRNP
Species: Drosophila melanogaster
Database: Gene Ontology annotations
Description: A ribonucleoprotein complex that contains the U7 snRNA and is required for the 3'-end processing of replication-dependent histone pre-mRNAs.
Identifier: GO:0005683
Synonyms: snRNP U7
Parent terms: is a small nuclear ribonucleoprotein complex
Aspect: cellular component
Evidence codes: IBA biological aspect of ancestor; IDA direct assay; NAS non-traceable author statement

Genes annotated directly (8):
- SmF (Small ribonucleoprotein particle protein SmF): part of, NAS PMID:24145821
- Lsm11 (Lsm11): part of, NAS PMID:24145821; IBA
- snRNA:U7 (small nuclear RNA U7): part of, IDA PMID:21078872
- SmD3 (Small ribonucleoprotein particle protein SmD3): part of, NAS PMID:24145821
- SmE (Small ribonucleoprotein particle protein SmE): part of, NAS PMID:24145821
- Lsm10 (Lsm10): part of, NAS PMID:24145821
- SNRPG (Small nuclear ribonucleoprotein G): part of, NAS PMID:24145821
- SmB (Small ribonucleoprotein particle protein SmB): part of, NAS PMID:24145821
